Cytoplasmic body myopathy
Homo sapiens, Enrichr library Rare Diseases GeneRIF Gene Lists

Set type: genes associated with a disease
Resource: https://www.ncbi.nlm.nih.gov/gene/about-generif

Genes (68):
- ACTA1 (actin alpha 1, skeletal muscle)
- AGER (advanced glycosylation end-product specific receptor)
- ANKRD13A (ankyrin repeat domain 13A)
- APP (amyloid beta precursor protein)
- AQP4 (aquaporin 4)
- ATP5IF1 (ATP synthase inhibitory factor subunit 1)
- ATP7A (ATPase copper transporting alpha)
- BACE1 (beta-secretase 1)
- CAV1 (caveolin 1)
- CHMP2B (charged multivesicular body protein 2B)
- CHRNE (cholinergic receptor nicotinic epsilon subunit)
- CPT1A (carnitine palmitoyltransferase 1A)
- CPT1B (carnitine palmitoyltransferase 1B)
- CPT1C (carnitine palmitoyltransferase 1C)
- CPT2 (carnitine palmitoyltransferase 2)
- CST3 (cystatin C)
- DARS1 (aspartyl-tRNA synthetase 1)
- DEFB103B (defensin beta 103B)
- DNAJB6 (DnaJ heat shock protein family (Hsp40) member B6)
- EMD (emerin)
- FHL1 (four and a half LIM domains 1)
- FKRP (fukutin related protein)
- FYCO1 (FYVE and coiled-coil domain autophagy adaptor 1)
- GLE1 (GLE1 RNA export mediator)
- GNE (glucosamine (UDP-N-acetyl)-2-epimerase/N-acetylmannosamine kinase)
- GSN (gelsolin)
- HLA-A (major histocompatibility complex, class I, A)
- HLA-B (major histocompatibility complex, class I, B)
- HLA-DQB1 (major histocompatibility complex, class II, DQ beta 1)
- HLA-DRB1 (major histocompatibility complex, class II, DR beta 1)
- HMGB1 (high mobility group box 1)
- HNRNPA1 (heterogeneous nuclear ribonucleoprotein A1)
- HNRNPA2B1 (heterogeneous nuclear ribonucleoprotein A2/B1)
- INPP5K (inositol polyphosphate-5-phosphatase K)
- KEAP1 (kelch like ECH associated protein 1)
- KLHL41 (kelch like family member 41)
- KPNB1 (karyopherin subunit beta 1)
- LMAN1 (lectin, mannose binding 1)
- LMNA (lamin A/C)
- MAPT (microtubule associated protein tau)
- MME (membrane metalloendopeptidase)
- MX1 (MX dynamin like GTPase 1)
- MYH2 (myosin heavy chain 2)
- MYH7 (myosin heavy chain 7)
- MYOT (myotilin)
- NDUFS4 (NADH:ubiquinone oxidoreductase subunit S4)
- NFE2L2 (NFE2 like bZIP transcription factor 2)
- NGFR (nerve growth factor receptor)
- NPLOC4 (NPL4 homolog, ubiquitin recognition factor)
- NUS1 (NUS1 dehydrodolichyl diphosphate synthase subunit)
- OPTN (optineurin)
- PKM (pyruvate kinase M1/2)
- PLAA (phospholipase A2 activating protein)
- RBCK1 (RANBP2-type and C3HC4-type zinc finger containing 1)
- RTN4 (reticulon 4)
- SIRT1 (sirtuin 1)
- SOD2 (superoxide dismutase 2)
- SQSTM1 (sequestosome 1)
- SYNM (synemin)
- TARDBP (TAR DNA binding protein)
- TNF (tumor necrosis factor)
- TTN (titin)
- TTR (transthyretin)
- UBXN6 (UBX domain protein 6)
- UFD1 (ubiquitin recognition factor in ER associated degradation 1)
- VCP (valosin containing protein)
- WASHC5 (WASH complex subunit 5)
- YOD1 (YOD1 deubiquitinase)
